Organism: Homo sapiens
Source: KEA3, STRING.bind library
Content: physical partners from STRING

Interacting proteins (134):
GRIN2B GRIK4 GRIA4 STAP2 PTPRE DLG4 YES1 PTK7 TNFRSF19 SHISA6 ITGBL1 WASL ABHD12 CRKL SDK2 RET FRK ITGB7 SHC1 TGFB1I1 ITGB1 ASAP2 GRID2 SHISA9 PDLIM3
ITGB4 GSN MAP4K4 RHOA JAK3 NLGN1 VWC2L ABHD6 REM1 CACNG4 SOCS3 GRIK2 LPXN GRIN1 MAP3K4 MYD88 PXN TLN2 CRK ARHGAP1 SRC LCK ITGB8 NEO1 ITGB3
IL2RA SYNPO2 ITGB5 PRTG BCAR1 PORCN A1BG-AS1 SHISA8 CACNG7 FGF23 DLGAP3 SHANK1 ITGB6 FGFR1 ITGB2 CACNG2 ARHGAP10 LDB3 GRIK5 FGFR2 FGFR4 IL2RG PECAM1 PDLIM7 IL2RB
GRIA2 GRIN3A CDC42 RHOC KRAS RB1CC1 WAS IGDCC4 GRB2 GRIN3B CNIH2 DCC HTR3B GRIN2A ARHGAP21 SACM1L PITPNM1 CACNG8 SOS1 PDLIM4 JAK1 FNDC1 PI4KA ASAP1 GRIN2D
NEDD9 GRIN2C CACNG3 IGDCC3 ITGAV GRIA3 RHOB GRB7 PDLIM2 CD47 EWSR1 GRIA1 HTR3A SIRPA KDR FGFR3 OLFM3 CACNG5 IL2 PI4KB PDLIM5 DLG3 OLFM2 TLNRD1 FYN
TLN1 PTPN11 RHOU SHISA7 VWC2 PDLIM1 CNIH3 CPT1C SYNPO2L

Kinase: PTK2B (protein tyrosine kinase 2 beta)
